GO term: binding
Organism: Mus musculus
Source: Gene Ontology annotations
Aspect: molecular function
Further genes annotated only to more specific terms: 14385
Evidence codes: IDA direct assay; IMP mutant phenotype
The selective, non-covalent, often stoichiometric, interaction of a molecule with one or more specific sites on another molecule.
Identifier: GO:0005488
Parent terms: is a molecular_function
Child terms with annotated genes: nucleic acid binding (4249); chromatin binding (674); antigen binding (187); protein binding (9564); macrolide binding (6); odorant binding (248); lipid binding (801); toxic substance binding (15); cyclosporin A binding (3); amino acid binding (71); intermediate filament binding (13); carbohydrate binding (219); pigment binding (1); beta-endorphin binding (1); tetrahydrobiopterin binding (3); small molecule binding (4401); peptide binding (223); hormone binding (92); amine binding (20); kinetochore binding (6); molybdopterin cofactor binding (9); protein-containing complex binding (1631); tetrapyrrole binding (189); diazepam binding (3); extracellular matrix binding (69); prosthetic group binding (1); modified amino acid binding (118); polychlorinated biphenyl binding (1); flavonoid binding (2); carbohydrate derivative binding (1906); oligopeptide binding (21); nucleoside phosphate binding (1826); catecholamine binding (12); sulfur compound binding (267); melatonin binding (1)

Genes annotated directly (2):
- Fabp1 (fatty acid binding protein 1, liver): enables, IDA (has input Delta(9)-tetrahydrocannabinol) PMID:31110286
- Rbp2 (retinol binding protein 2, cellular): enables, IDA (has input 2-monoglyceride) PMID:32195347; IMP (has input 2-monoglyceride) PMID:32195347
